prostate gland epithelium morphogenesis (GO:0060740)
Rattus norvegicus, miEAA, GO Annotations indirect mature

microRNAs (7):
- rno-miR-1-3p
- rno-miR-206-3p
- rno-miR-29b-3p
- rno-miR-320-3p
- rno-miR-34a-3p
- rno-miR-34a-5p
- rno-miR-378a-3p
